GO Biological Process Annotations 2023
Organism: Homo sapiens
Source: Harmonizome
curated annotations of genes with biological processes

negative regulation of glucocorticoid receptor signaling pathway: BMAL1, CLOCK, CRY1, CRY2, PER1, PHB1
  Any process that stops, prevents or reduces the frequency, rate or extent of glucocorticoid receptor signaling pathway. (Gene Ontology, GO_2000323)
positive regulation of glucocorticoid receptor signaling pathway: LMO3
  Any process that activates or increases the frequency, rate or extent of glucocorticoid receptor signaling pathway. (Gene Ontology, GO_2000324)
negative regulation of RNA polymerase II regulatory region sequence-specific DNA binding: DDIT3, HAND1, TAF1, TMSB4X, ZNF593
  Any process that stops, prevents or reduces the frequency, rate or extent of RNA polymerase II regulatory region sequence-specific DNA binding. (Gene Ontology, GO_1903026)
positive regulation of CD4-positive, CD25-positive, alpha-beta regulatory T cell differentiation involved in immune response: IFNG, LGALS9
trans-Golgi network to recycling endosome transport: RAB13
  The directed movement of substances, in membrane-bounded vesicles, from the trans-Golgi network to the recycling endosomes. (Gene Ontology, GO_0044795)
regulation of regulatory ncRNA processing: PRKRA, TARBP2
  Any process that modulates the frequency, rate or extent of the production of small RNA involved in gene silencing by RNA. (Gene Ontology, GO_0070920)
endoplasmic reticulum tubular network formation: ARL6IP1, RTN1, RTN3, RTN4, ZFYVE27
positive regulation of glucocorticoid secretion: CRH, GAL, GALR1, GHRL
  Any process that activates or increases the frequency, rate or extent of glucocorticoid secretion. (Gene Ontology, GO_2000851)
cross-receptor inhibition within G protein-coupled receptor heterodimer: CALCR, RAMP3
proteasome regulatory particle assembly: PSMD10, PSMD5, PSMD9
  The aggregation, arrangement and bonding together of a mature, active proteasome regulatory particle complex. (Gene Ontology, GO_0070682)
regulation of CD4-positive, CD25-positive, alpha-beta regulatory T cell differentiation: FOXP3, HLA-DRA, HLA-DRB1, KLHL25
  Any process that modulates the frequency, rate or extent of differentiation of CD4-positive, CD25-positive, alpha-beta regulatory T cells. (Gene Ontology, GO_0032829)
positive regulation of endoplasmic reticulum tubular network organization: ATL3, LNPK, RAB3GAP1, RAB3GAP2
  Any process that activates or increases the frequency, rate or extent of endoplasmic reticulum tubular network organization. (Gene Ontology, GO_1903373)
regulation of CD4-positive, CD25-positive, alpha-beta regulatory T cell differentiation involved in immune response: IFNG, LGALS9
trans-Golgi network membrane organization: ATP2C1, AZIN2
  A process which results in the assembly, arrangement of constituent parts, or disassembly of a trans-Golgi network membrane. (Gene Ontology, GO_0098629)
endoplasmic reticulum tubular network membrane organization: ARL6IP1, ATL1, ATL2, RTN4
regulation of glucocorticoid metabolic process: STUB1
  Any process that modulates the frequency, rate or extent of the chemical reactions and pathways involving glucocorticoids. (Gene Ontology, GO_0031943)
protein localization to endoplasmic reticulum tubular network: GBF1
  A process in which a protein is transported to, or maintained in, a location within an endoplasmic reticulum tubular network. (Gene Ontology, GO_1903420)
positive regulation of CD4-positive, CD25-positive, alpha-beta regulatory T cell differentiation: FOXP3, HLA-DRA, HLA-DRB1, IFNG, KLHL25, LGALS9
  Any process that activates or increases the frequency, rate or extent of differentiation of CD4-positive, CD25-positive, alpha-beta regulatory T cells. (Gene Ontology, GO_0032831)
regulation of glucocorticoid secretion: CRHR1, POMC
  Any process that modulates the frequency, rate or extent of glucocorticoid secretion. (Gene Ontology, GO_2000849)
regulation of endoplasmic reticulum tubular network organization: ARL6IP1, ATL3, LNPK, RAB3GAP1, RAB3GAP2, TMEM33
  Any process that modulates the frequency, rate or extent of endoplasmic reticulum tubular network organization. (Gene Ontology, GO_1903371)
CD4-positive, CD25-positive, alpha-beta regulatory T cell lineage commitment: FOXP3, TOX
  The process in which a CD4-positive, alpha-beta T cell becomes committed to becoming a CD4-positive, CD25-positive, alpha-beta regulatory T cell. (Gene Ontology, GO_0002362)
glucocorticoid receptor signaling pathway: ARID1A, CALR, NEDD4, YWHAH
  Any series of molecular signals generated as a consequence of a glucocorticoid binding to its receptor. (Gene Ontology, GO_0042921)
positive regulation of glucocorticoid biosynthetic process: WNT4
  Any process that activates or increases the frequency, rate or extent of the chemical reactions and pathways resulting in the formation of glucocorticoids. (Gene Ontology, GO_0031948)
negative regulation of glucocorticoid biosynthetic process: BMP2, BMP5, DKK3, REST
  Any process that stops, prevents, or reduces the frequency, rate or extent of the chemical reactions and pathways resulting in the formation of glucocorticoids. (Gene Ontology, GO_0031947)
glucocorticoid secretion: GHRL
  The regulated release of any glucocorticoid hormone into the circulatory system. Glucocorticoids are a class of steroid hormones that regulate a variety of physiological processes, in particular control of the concentration of glucose in blood. (Gene Ontology, GO_0035933)
glucocorticoid catabolic process: YWHAH
  The chemical reactions and pathways resulting in the breakdown of glucocorticoids, hormonal C21 corticosteroids synthesized from cholesterol. (Gene Ontology, GO_0006713)
regulatory ncRNA 3'-end processing: ERI1
  Any process involved in forming the mature 3' end of a non-coding RNA molecule. (Gene Ontology, GO_0043628)
regulatory T cell differentiation: CD28, FOXP3, TGFB1, USP44
  The process in which a relatively unspecialized T cell acquires specialized features of a regulatory T cell. Regulatory T cells control or suppress immune responses through a variety of mechanisms and subsets include the CD4+CD25+ cell type as well as certain CD8+ cell types. (Gene Ontology, GO_0045066)
tongue development: INTU, NKX2-6, SIX4, TBX1, WDPCP, WNT10A
  The process whose specific outcome is the progression of the tongue over time, from its formation to the mature structure. The tongue is the movable, muscular organ on the floor of the mouth of most vertebrates, in many other mammals is the principal organ of taste, aids in the prehension of food, in swallowing, and in modifying the voice as in speech. (Gene Ontology, GO_0043586)
positive regulation of tongue muscle cell differentiation: TBX1
  Any process that activates or increases the frequency, rate or extent of tongue muscle cell differentiation. (Gene Ontology, GO_2001037)
